Organism: Homo sapiens
Source: KEA3, STRING library
Content: functional partners from STRING

Associated proteins (1186):
A1BG-AS1, ABCA1, ABCB6, ABCE1, ABL1, ABRA, ACTL6A, ADAM15, ADCY10, ADGRB2, AGAP10P, AHCTF1, AIFM1, AKAP8, AKT1, AKT2, ALG6, ALK, AMD1, ANAPC1, ANAPC5, ANAPC7, ANKRD36C, ANKRD45, ANLN,
ANP32E, AP1B1, AP2B1, APBB2, APC, APEH, ARHGAP11A, ARPC5, ARPC5L, ARPP21, ASB10, ASF1A, ASF1B, ASPM, ATAD2, ATAD2B, ATAD5, ATG4C, ATM, ATOH7, ATR, ATRIP, ATRX, ATXN2, AUNIP,
AURKA, AURKB, AURKC, AXIN1, AXIN2, BARD1, BCAS3, BIRC5, BIRC6, BLM, BLVRA, BOLA2, BOLA2B, BORA, BRCA1, BRCA2, BRD4, BRIP1, BRIX1, BTK, BUB1, BUB1B, BUB1B-PAK6, BUB3, C5orf24,
CACUL1, CAMK1, CAMK1D, CAMK1G, CAMK4, CAMKV, CAPS, CAPS2, CAPSL, CARD10, CASP3, CAV2, CBX1, CBX3, CBX5, CCDC34, CCNA1, CCNA2, CCNB1, CCNB2, CCNB3, CCNC, CCND1, CCND2, CCND3,
CCNE1, CCNE2, CCNF, CCNG1, CCNG2, CCNH, CCNI, CCNI2, CCNJL, CCNO, CCNP, CD151, CD8B, CDADC1, CDC14A, CDC14B, CDC16, CDC20, CDC20B, CDC23, CDC25A, CDC25B, CDC25C, CDC26, CDC27,
CDC34, CDC37, CDC37L1, CDC42, CDC45, CDC50A, CDC50B, CDC50CP, CDC5L, CDC6, CDCA2, CDCA3, CDCA4, CDCA5, CDCA7, CDCA7L, CDCA8, CDH10, CDH19, CDH2, CDH20, CDH4, CDH6, CDH7, CDH9,
CDIP1, CDK1, CDK11A, CDK11B, CDK14, CDK15, CDK16, CDK17, CDK18, CDK2, CDK20, CDK3, CDK4, CDK6, CDK7, CDK8, CDK9, CDKN1A, CDKN1B, CDKN1C, CDKN2A, CDKN2B, CDKN2C, CDKN3, CDT1,
CDYL, CDYL2, CENPA, CENPE, CENPF, CENPH, CENPK, CENPM, CENPN, CENPQ, CENPU, CENPW, CEP152, CEP20, CEP55, CEP78, CETN3, CHAF1A, CHAF1B, CHD1, CHD1L, CHD3, CHD4, CHD5, CHD6,
CHD7, CHD8, CHEK1, CHEK2, CHTF18, CILK1, CINP, CIP2A, CIT, CKAP2, CKAP2L, CKAP5, CKS1B, CKS2, CLK2, CLK3, CLK4, CLSPN, CMPK2, CNOT2, CNOT7, COL4A2, COL8A1, COL8A2, CPAP,
CPNE4, CPSF3, CSE1L, CSGALNACT1, CSNK1A1, CSNK1A1L, CSNK1D, CSNK1E, CSNK1G1, CSNK1G2, CSNK1G3, CSTF3, CTNNAL1, CTNNB1, CTPS1, CUL1, CUL2, CUL3, CUL4A, CUL4B, CUL5, CXXC1, CYCS, DACT1, DAPK1,
DAPK2, DAPK3, DBF4, DBF4B, DCAF4L2, DCLK1, DCLK2, DCLK3, DCLRE1A, DCLRE1B, DCLRE1C, DCPH1, DCTD, DDB1, DDB2, DDIT4, DDX11, DDX6, DEK, DEPDC1, DEPDC1B, DES, DHCR24, DHFR, DIAPH1,
DIAPH2, DIAPH3, DICER1, DKC1, DKK3, DLGAP5, DMC1, DMRTC2, DMWD, DNA2, DNAI3, DNAJC6, DNAJC9, DNAL4, DNMT1, DNMT3B, DONSON, DPM1, DRC11, DROSHA, DSCC1, DSN1, DTD1, DTL, DTYMK,
DUSP23, DUT, DYNLL1, DYNLL2, DYRK1A, DYRK2, DYRK4, E2F1, E2F2, E2F3, E2F4, E2F5, E2F6, E2F7, E2F8, ECHDC2, ECT2, ECT2L, EEF1E1, EEPD1, EFHB, EGFR, EHMT1, EHMT2, EME1,
ENOX1, EP300, EP400, EP400P1, EPC1, EPC2, EPCAM, EPHA3, ERBB2, ERCC2, ERCC6, ERCC6L, ERI1, ESCO1, ESCO2, ESPL1, EXO1, EXOC3, EXOC3L1, EXOC3L2, EXOC3L4, EZH2, FANCA, FANCB, FANCD2,
FANCG, FANCI, FANCL, FANCM, FANK1, FAR1, FAR2, FBH1, FBXL19, FBXO5, FBXW7, FCSK, FEN1, FGFR3, FHOD1, FHOD3, FIGNL1, FIRRM, FLI1, FMO2, FMO4, FNDC3B, FNDC7, FOXD3, FOXL2,
FOXM1, FZR1, G2E3, GABRR3, GADD45A, GAK, GALNT12, GAPDH, GARRE1, GART, GAS1, GAS7, GBF1, GDPGP1, GEN1, GINS1, GINS2, GINS3, GINS4, GLI3, GLMN, GLRX3, GLRX5, GMNC, GMNN,
GPR137C, GPR162, GREM1, GRXCR1, GRXCR2, GSK3A, GSK3B, GTF2F2, GTSE1, GUCY1A1, GUCY2F, GZMK, H1-0, H2AC18, H2AC20, H2AX, H2AZ1, H2AZ2, H2BC21, H3-3A, H3-3B, H3-4, H3-5, H3-7, H3C1,
H3C10, H3C11, H3C12, H3C13, H3C14, H3C15, H3C2, H3C3, H3C4, H3C6, H3C7, H3C8, H4C1, H4C11, H4C12, H4C13, H4C14, H4C15, H4C16, H4C2, H4C3, H4C4, H4C5, H4C6, H4C7,
H4C8, H4C9, HASPIN, HAT1, HAUS3, HAUS6, HDAC1, HDAC2, HDGF, HEATR1, HEATR6, HELLS, HFE, HFM1, HIC1, HJURP, HLTF, HMGB1, HMGB2, HMMR, HNRNPA1, HRAS, HSP90AA1, HSPA14, HSPA5,
HSPD1, HUS1, IFNAR1, IFT122, IGF1R, IGF2, IGF2BP3, IGFBP1, INCENP, INO80, INSIG1, INSIG2, INTS13, INTS4, INTS7, IP6K1, IP6K2, IP6K3, IPMK, IRS1, IRS2, ITGB3BP, ITPKB, JAKMIP1, KAT2A,
KAT2B, KAT5, KAT6A, KAT6B, KAT7, KAT8, KDR, KIF11, KIF14, KIF15, KIF18A, KIF20A, KIF20B, KIF22, KIF23, KIF2C, KIF4A, KIFC1, KLHDC7A, KLK10, KMT2E, KMT5A, KMT5B, KNL1, KNSTRN,
KNTC1, KPNA1, KPNA2, KPNA5, KPNA6, KRAS, KRTAP1-5, KRTAP4-8, KRTAP9-9, L3MBTL2, LBR, LCE1D, LEKR1, LHFPL7, LIG1, LIN52, LIN54, LIN9, LMNB1, LMNB2, LMOD1, LRP8, LRR1, LRRC40, LRRCC1,
LRWD1, LTBP3, MAD2L1, MAD2L2, MAK, MAP2K1, MAP2K2, MAP2K4, MAP2K5, MAP3K1, MAP3K14, MAP3K19, MAP3K2, MAP3K21, MAP3K3, MAP3K8, MAP3K9, MAP4K2, MAP4K5, MAPDA, MAPK1, MAPK11, MAPK12, MAPK13, MAPK14,
MAPK15, MAPK3, MAPK4, MAPK6, MAPK7, MAPK8, MAPRE1, MAPRE3, MARCHF2, MARCHF3, MARK3, MASTL, MAU2, MCIDAS, MCM10, MCM2, MCM3, MCM4, MCM5, MCM6, MCM7, MCM8, MCM9, MCMBP, MCMDC2,
MCPH1, MDC1, MDM2, MECP2, MEI1, MEI4, MEIOB, MELK, MEN1, METTL4, MFAP1, MGME1, MGMT, MICAL3, MIS18A, MKI67, MLH1, MLH3, MMD, MMD2, MMS22L, MND1, MOB1A, MOB1B, MOB2,
MOK, MPHOSPH8, MPHOSPH9, MRC1, MRE11, MRPL1, MRPL57, MRPS6, MSH2, MSH4, MSH5, MSH6, MSRA, MT-CO1, MTBP, MTF2, MTFR2, MTHFD1, MTM1, MTMR14, MTOR, MUS81, MUTYH, MYBL2, MYC,
MYH11, MYLK2, MYLK3, MYLK4, MYRF, N4BP1, NAE1, NAGK, NAP1L1, NASP, NBN, NCAPD2, NCAPD3, NCAPG, NCAPG2, NCAPH, NDC1, NDC80, NDUFB2, NEIL3, NEK1, NEK11, NEK2, NEK4, NEK6,
NEK8, NEK9, NEMP1, NF1, NFYB, NIM1K, NIPBL, NOC4L, NOL11, NOLC1, NOP53, NPAT, NPBWR1, NPBWR2, NPDC1, NR1D1, NR3C1, NSD1, NSD2, NSD3, NT5DC2, NT5DC3, NTRK2, NTRK3, NUF2,
NUP107, NUP153, NUP155, NUP205, NUP37, NUSAP1, NXPE2, NXPE4, OBSCN, OCM, OCM2, OIP5, ORC1, ORC2, ORC3, ORC4, ORC5, ORC6, OSBPL10, OVOL3, OXNAD1, PA2G4, PABPC1L, PACS1, PACS2,
PAF1, PAICS, PAK4, PARP1, PARP2, PARP3, PARP4, PARPBP, PAXIP1, PBK, PBLD, PCDHB12, PCGF6, PCLAF, PCMT1, PCNA, PDIK1L, PDS5A, PDS5B, PECR, PES1, PHACTR1, PHF19, PHF20, PI4KA,
PI4KB, PIF1, PIK3C2A, PIK3C2B, PIK3C2G, PIK3C3, PIK3CA, PIK3CB, PIK3CD, PIK3CG, PIM2, PIMREG, PIN4, PIP5K1A, PITPNB, PKMYT1, PLA2G2A, PLK1, PLK2, PLK3, PLK4, PLK5, PMS1, PMS2, PNCK,
POGZ, POLA1, POLA2, POLB, POLD1, POLD2, POLD3, POLE, POLE2, POLE3, POLE4, POLH, POLI, POLK, POLN, POLQ, POTEC, POTEG, POTEM, PPARG, PPAT, PPEF1, PPEF2, PPHLN1, PPIH,
PPP1CA, PPP1CB, PPP1CC, PPP2CA, PPP2CB, PPP2R3A, PPP2R3B, PPP2R3C, PPP3CA, PPP3CB, PPP3CC, PPP4C, PPP5C, PPP5D1P, PPP6C, PRC1, PRIM1, PRIM2, PRKACA, PRKACB, PRKACG, PRKAG1, PRKAG2, PRKAG3, PRKD1,
PRKD2, PRKD3, PRKDC, PRKN, PRKX, PRXL2B, PSIP1, PSKH1, PSKH2, PSMC1, PSMC2, PSMC3IP, PSMC5, PSMD8, PSRC1, PTEN, PTGES3, PTPDC1, PTPRK, PTTG1, RAB11A, RAB11B, RAB25, RAB3IP, RABGEF1,
RABL2A, RABL2B, RACGAP1, RAD1, RAD17, RAD18, RAD21, RAD21L1, RAD51, RAD51AP1, RAD51B, RAD51C, RAD51D, RAD52, RAD54B, RAD54L, RAD9A, RAD9B, RAN, RAPGEF6, RARS1, RASA2, RASA3, RASA4, RASA4B,
RASAL1, RB1, RBBP8, RBBP9, RBL1, RBMS1, RBMS2, RBMS3, RCC2, REC114, REC8, RECQL, RECQL4, RECQL5, RERE, RETREG3, REV1, REV3L, RFC1, RFC2, RFC3, RFC4, RFC5, RFWD3, RGPD3,
RIF1, RING1, RIOX2, RMI1, RMI2, RNASEH2A, RNF130, RNF2, RNF24, RNF8, RPA1, RPA2, RPA3, RPA4, RPAP3, RRM1, RRM2, RRM2B, RSPO2, RTKN2, RUFY1, RUFY2, RUFY3, SAC3D1, SACK1D,
SALL1, SAMD1, SART1, SASS6, SCYL1, SCYL2, SCYL3, SEPTIN1, SEPTIN12, SEPTIN2, SEPTIN3, SEPTIN4, SEPTIN5, SEPTIN7, SEPTIN9, SERTAD2, SETD1A, SETD1B, SETD2, SGO1, SGO2, SH3PXD2A, SH3PXD2B, SHCBP1, SHPRH,
SIDT1, SIDT2, SIRT1, SIRT2, SIRT3, SIRT4, SIRT5, SIRT6, SIRT7, SIVA1, SIX1, SIX6, SKA1, SKA2, SKA3, SKIC8, SKP1, SKP2, SLBP, SLC17A5, SLC25A16, SLC26A3, SLC2A10, SLC2A12, SLC2A13,
SLC2A6, SLC2A8, SLC35G6, SLC9C2, SLF1, SLK, SLMAP, SMAD3, SMAD4, SMAD7, SMARCA1, SMARCA2, SMARCA4, SMARCA5, SMARCAD1, SMARCAL1, SMARCC1, SMC1A, SMC1B, SMC2, SMC3, SMC4, SMC5, SMC6, SMG1,
SNAPC1, SNRPA1, SPAG5, SPC24, SPC25, SPDL1, SPEG, SPO11, SPOP, SPRTN, SRBD1, SRCAP, SRPK1, SRSF1, SRSF11, SSRP1, STAG3, STAT1, STIL, STK17A, STK17B, STK24, STK25, STK26, STK33,
STK36, STK38, STMN1, STN1, STRIP1, STRN, SUV39H1, SUV39H2, SYCP2, TACC3, TAF1, TAF1L, TAF4, TAF4B, TAF5, TAF7L, TAMALIN, TAOK1, TAOK3, TBC1D12, TBC1D14, TBC1D31, TBCB, TDP1, TEN1-CDK3,
TERT, TESMIN, TFDP1, TFDP3, TFF2, TGFBR3, TIA1, TIAL1, TICRR, TIMELESS, TIMM8A, TIPIN, TK1, TLK1, TLR2, TLR4, TMC5, TMCO1, TMEM132E, TMEM150C, TMEM171, TMEM212, TMEM221, TMEM250, TMEM38A,
TMPO, TMTC2, TNFAIP2, TNS1, TNS2, TNS3, TOB1, TONSL, TOP1, TOP2A, TOP3A, TOPBP1, TOX4, TP53, TP53BP1, TP53RK, TPD52L3, TPR, TPTE, TPTE2, TPX2, TRAF7, TRAIP, TRAPPC3, TRIB3,
TRIM37, TRIO, TRIP13, TROAP, TRRAP, TSPAN19, TSSK1B, TSSK2, TTBK1, TTBK2, TTC7A, TTF2, TTI1, TTK, TXK, TXNRD1, TXNRD2, TYMS, UBBP4, UBE2A, UBE2C, UBE2D1, UBE2D2, UBE2D3, UBE2D4,
UBE2E1, UBE2E2, UBE2E3, UBE2G1, UBE2H, UBE2N, UBE2O, UBE2R2, UBE2S, UBE2T, UCHL5, UGCG, UHMK1, UHRF1, UHRF2, ULK4, UMPS, UNG, UNK, UPF3B, USP1, USP6, UTP11, UTP3, UXS1,
VCF2, VIPAS39, VPS13D, VRK1, VRK2, VRK3, WAPL, WDCP, WDHD1, WDR20, WDR36, WDR48, WDR5, WDR97, WEE1, WEE2, WRN, WSB2, XPO1, XPO6, XRCC3, XRCC6, YEATS4, ZBTB18, ZDHHC16,
ZFAND4, ZFP36L1, ZGPAT, ZHX2, ZNF469, ZNF644, ZNF770, ZNF800, ZRANB3, ZWILCH, ZWINT

Kinase: CDC7 (cell division cycle 7)
